# glucocorticoid metabolic process

Organism: Bos taurus
Source: Gene Ontology annotations
Aspect: biological process
Evidence codes: IBA biological aspect of ancestor

The chemical reactions and pathways involving glucocorticoids, hormonal C21 corticosteroids synthesized from cholesterol. Glucocorticoids act primarily on carbohydrate and protein metabolism, and have anti-inflammatory effects.

Genes annotated directly (1):
- HSD11B2 (hydroxysteroid 11-beta dehydrogenase 2): involved in, IBA

Further genes annotated to more specific terms (10):
- CYP11A1 (cytochrome P450 family 11 subfamily A member 1)
- CYP11B1 (cytochrome P450, subfamily XI B, polypeptide 1)
- CYP17A1 (cytochrome P450 family 17 subfamily A member 1)
- CYP21A2 (cytochrome P450 family 21 subfamily A member 2)
- F1MU47
- G3X6I9
- HSD11B1 (hydroxysteroid 11-beta dehydrogenase 1)
- LOC787628 (cytochrome P450 11B1, mitochondrial)
- STAR (steroidogenic acute regulatory protein)
- YWHAH (tyrosine 3-monooxygenase/tryptophan 5-monooxygenase activation protein eta)

Identifier: GO:0008211
Synonyms: glucocorticoid metabolism; glucocorticosteroid metabolic process; glucocorticosteroid metabolism
Parent terms: is a steroid metabolic process
Child terms with annotated genes: glucocorticoid biosynthetic process (8); glucocorticoid catabolic process (2); cortisol metabolic process (5)
